Idiopathic thrombocytopenic purpura
Homo sapiens, Enrichr library Rare Diseases GeneRIF ARCHS4 Predictions

Set type: genes associated with a disease
Resource: https://www.ncbi.nlm.nih.gov/gene/about-generif

Genes (200):
TNFAIP2, MYO1F, SLAMF7, TFEB, TNIP1, ADAM8, ADCY7, EHD1, MYO1G, ACSL1, SPI1, ELF4, NCF1B, HLA-B, FCER1G, CSF2RB, LGALS9, LCP2, LAPTM5, TNFRSF14, RNF19B, PIK3AP1, RASSF5, CD274, NPL,
GMIP, PTPN6, PARP12, RHOG, RAPGEF1, TMEM127, HELZ2, RIN3, AKNA, IL6R, CD4, NCF1C, PARP14, GRN, NCKAP1L, IRF7, NFKB2, DOCK2, LILRB4, PARP10, MOB3C, APBB1IP, TRAF1, BCL3, ADGRE5,
FMNL1, TBXAS1, STXBP2, EFHD2, PRKCD, VASP, CD40, TAP1, SIGLEC9, CYTH1, LILRB1, GPR132, THEMIS2, EPSTI1, NLRC5, AP5B1, ARHGAP4, ADORA2A, CORO1A, LILRB3, ADA2, VAV1, PIK3R5, CTSZ, LCP1,
IRF1, UNC93B1, CTSS, C5AR1, HLA-A, NFKB1, C3AR1, SLC15A3, DHX58, HCLS1, IRF5, AMPD3, NCF1, MOB3A, MAN2B1, CYBB, NINJ1, GBP2, HCK, GNAI2, NOD2, ARHGAP25, TNFAIP8, APOL3, APOBR,
TEP1, SLC43A2, SIGLEC1, ARAP1, PILRA, IL4R, CYTH4, SMAP2, IFNGR2, MX2, IL17RA, LRRC25, CCR5, OSCAR, PTAFR, FGR, NADK, GPSM3, EMILIN2, ITGAX, OAS2, PLCB2, ARRB2, CDC42SE1, CYBA,
TLR2, SBNO2, PLEKHO2, MPEG1, RAC2, HLA-DRB1, LSP1, CCR1, TGFB1, PPM1M, TNFRSF1B, ARHGAP27, ELL, ICAM1, TLN1, GPR84, ADGRE2, AOAH, MYO9B, TRIM22, RUNX3, MGAT1, TYMP, WIPF1, ALOX5,
CSK, DOCK8, TYROBP, ZC3H12A, ARPC1B, EVI2B, AQP9, MYD88, SECTM1, CD68, HLA-E, VSIR, LYN, NCF2, SH3BP1, FGD2, TLR8, PPP1R18, SQOR, CASP4, LILRB2, FERMT3, TCIRG1, CD48, IFI30,
LITAF, ARHGAP30, CD53, PLEK, PLEKHO1, SIPA1, LILRA6, STX11, TLR4, STK40, ARHGAP45, WAS, PIK3CD, STAT6, IL10RA, PARVG, ISG20, OGFR, TRIM25, FCGRT, EHBP1L1, RPS6KA1, RELB, STAT5A, NFKBIE
